Arp2/3 complex binding
Drosophila melanogaster, Gene Ontology annotations

Binding to an Arp2/3 complex, a protein complex that contains two actin-related proteins, Arp2 and Arp3, and five novel proteins (ARPC1-5).

Identifier: GO:0071933
Parent terms: is a protein-containing complex binding
Aspect: molecular function
Evidence codes: IBA biological aspect of ancestor; IEA electronic annotation

Genes annotated directly (3):
- GMF (Glia maturation factor): enables, IEA; IBA
- CG2258 (uncharacterized protein): enables, IBA
- SCAR (SCAR): enables, IBA
